# carboxyl- or carbamoyltransferase activity

Organism: Saccharomyces cerevisiae S288C
Source: Gene Ontology annotations
Aspect: molecular function
Evidence codes: IEA electronic annotation; IMP mutant phenotype

Catalysis of the transfer of a carboxyl- or carbamoyl group from one compound (donor) to another (acceptor).

Genes annotated directly (3):
- ACC1 (acetyl-CoA carboxylase ACC1): enables, IMP PMID:15341732
- ARG3 (ornithine carbamoyltransferase): enables, IEA
- URA2 (bifunctional carbamoylphosphate synthetase/aspartate transcarbamylase): enables, IEA

Identifier: GO:0016743
Synonyms: carboxyl- and carbamoyltransferase activity
Parent terms: is a transferase activity, transferring one-carbon groups
Child terms with annotated genes: aspartate carbamoyltransferase activity (1); ornithine carbamoyltransferase activity (1)
